microRNA set: embryonic forelimb morphogenesis (GO:0035115)
Species: Rattus norvegicus
Database: miEAA, GO Annotations indirect mature

microRNAs (3):
rno-miR-200a-3p rno-miR-203a-3p rno-miR-503-5p
